Gene list: BIOCARTA_BCR_PATHWAY
Species: Homo sapiens
Database: MSigDB 2026.2.Hs, BioCarta pathways
Description: BCR Signaling Pathway. Significant progress has been made towards delineation of the intrinsic molecular processes that regulate B lymphocyte immune function. Recent observations have provided a clearer picture of the interactive signaling pathways that emanate from the mature B cell antigen receptor (BCR) complex and the different precursor complexes that are expressed during development. Studies have also revealed that the net functional response to a given antigenic challenge is affected by the combined action of BCR-dependent signaling pathways, as well as those originating from various coreceptors expressed by B cells (e.g. CD19, CD22, FcgRIIb and PIR-B). It is now well established that reversible tyrosine phosphorylation plays an important role in regulating B cell biology. In particular, binding of antigen to the BCR promotes the activation of several protein tyrosine kinases (PTK) that, in conjunction with protein tyrosine phosphatases (PTP), alter the homeostasis of reversible tyrosine phosphorylation in the resting B cell. The net effect is a transient increase in protein tyrosine phosphorylation that facilitates the phosphotyrosine dependent formation of effector protein complexes, promotes targeting of effector proteins to specific microenvironments within the B cell and initiates the catalytic activation of downstream effector proteins. Studies have demonstrated that Src family PTKs are activated initially and serve to phosphorylate CD79a and CD79b thereby creating phosphotyrosine motifs that recruit downstream signaling proteins. In particular, phosphorylation of the BCR complex leads to the recruitment and activation of the PTK Syk, which in turn promotes phosphorylation of PLCg, Shc and Vav. Additionally, the Tec family member Btk is recruited to the plasma membrane where it is involved in activation of PLCg. Initiation of B lymphocyte activation is dependent on the tyrosine phosphorylation-dependent formation of multi-molecular effector protein complexes that activate downstream signaling pathways. The formation of such complexes was initially hypothesized to occur primarily via effector protein binding to the BCR complex itself. However, recent studies have demonstrated that productive signaling via the BCR is in fact dependent on tyrosine phosphorylation of one or more adapter proteins that play a crucial role in recruitment and organization of effector proteins at the plasma membrane. The SLP-65/BLNK adapter protein has recently been shown to play a crucial role in recruitment and activation of key signal transducing effector proteins in the B cell. After the BCR has been engaged by antigen and the activation response has been initiated, numerous second messengers and intermediate signal transducing proteins are activated. These include the production of lipid second messengers by phosphatidylinositol 3-kinase, and the PLC-dependent hydrolysis of phosphatidylinositol 4,5-bisphosphate to yield diacylglycerol and 1,4,5-inositoltrisphosphate (IP3). DAG is important for activation of PKC whereas IP3 promote release of calcium from the endoplasmic reticulum and the subsequent influx Ca2+ from the extracellular space. Numerous intermediate signaling proteins are also activated including the Ras and Rap1, which are small molecular weight GTPases and these ultimately lead to the activation of MAP kinases including Erk, JNK and p38. The net effect of second messenger production and activation of intermediate signaling proteins is the concerted regulation of several transcription factors that mediate gene transcription in the B cell.

Members (33):
BTK, CALM1, CALM2, CALM3, CD79A, CD79B, ELK1, FOS, GRB2, HRAS, JUN, LYN, MAP2K1, MAP3K1, MAPK14, MAPK3, MAPK8, NFATC1, NFATC2, NFATC3, NFATC4, PLCG1, PPP3CA, PPP3CB, PPP3CC,
PRKCA, PRKCB, RAC1, RAF1, SHC1, SOS1, SYK, VAV1
